GO term: detection of unfolded protein
Species: Saccharomyces cerevisiae S288C
Database: Gene Ontology annotations
Description: The series of events in which an unfolded protein stimulus is received and converted into a molecular signal.
Identifier: GO:0002235
Parent terms: is a response to unfolded protein; is a detection of chemical stimulus
Aspect: biological process
Evidence codes: NAS non-traceable author statement

Genes annotated directly (3):
- HRD3 (ubiquitin ligase complex subunit HRD3): involved in, NAS PMID:16873065
- YOS9 (Yos9p): involved in, NAS PMID:16873065
- KAR2 (Hsp70 family ATPase KAR2): involved in, NAS PMID:16873065

Complexes and other annotated entities (1):
- Luminal surveillance complex: involved in, NAS PMID:16873065
